Gene list: JNK cascade (GO:0007254)
Species: Caenorhabditis elegans
Database: WormEnrichr library GO Biological Process AutoRIF Predicted zscore
Set type: genes predicted for the term from their co-expression with genes already linked to it

Genes (200):
abts-3, acy-1, acy-3, aex-3, agr-1, alg-1, apl-1, asd-2, atgp-1, attf-4, B0198.3, bam-2, bug-1, C02B10.3, C11E4.6, C29H12.6, C34F6.10, C35E7.4, camt-1, ccb-1, cest-19, cfi-1, che-12, che-3, cla-1,
clip-1, cpna-5, ctbp-1, daf-19, ddr-2, dep-1, dgk-1, DH11.5, dlk-1, dop-5, dsh-1, dyc-1, dyn-1, dys-1, egl-10, egl-19, egl-2, egl-30, egl-44, egl-8, exc-5, exc-7, F10E7.9, F10G8.8, F11D5.1,
F25F8.1, F26F12.3, F28E10.1, F32B5.7, F33G12.6, F42C5.9, F43B10.1, F54E4.3, F57A8.1, fln-2, fmi-1, fmil-1, frm-3, gar-3, gbb-1, gfrl-1, gid-2, gpa-7, H10E21.5, hda-4, hif-1, hlb-1, hlh-30, inx-1, jac-1,
jip-1, jmjd-3.1, jnk-1, jph-1, K02A6.3, K05F1.6, K09F5.6, kin-2, kin-29, klc-2, klp-4, lad-2, ldb-1, lev-10, lgc-39, lim-9, lin-14, lin-17, lin-59, M02E1.1, madd-2, magu-2, mapk-15, marc-5, max-1,
mig-10, mig-39, miz-1, mpz-1, ncam-1, nep-21, nep-26, nhr-1, nhr-3, nlg-1, nlr-1, nrx-1, pac-1, pde-4, pef-1, pitp-1, plc-1, plx-2, pqn-18, ptl-1, ptp-1, ptp-3, ptr-5, qui-1, rbf-1,
rgs-6, rhgf-1, rig-1, rig-3, rpm-1, rpy-1, rrc-1, rsbp-1, sad-1, sem-4, shn-1, sipa-1, slo-1, sma-9, soc-2, spc-1, spv-1, sup-12, sup-37, syd-1, syd-2, syg-1, syg-2, T13H5.1, T14B1.1,
T23F2.2, T28D6.4, tag-180, tag-278, tax-6, toca-1, tom-1, tpa-1, uig-1, unc-1, unc-10, unc-103, unc-104, unc-115, unc-13, unc-14, unc-16, unc-18, unc-2, unc-36, unc-41, unc-43, unc-44, unc-53, unc-64,
unc-7, unc-70, unc-73, unc-79, unc-80, unc-82, unc-83, unc-9, vab-3, vhp-1, W03G11.4, W06H8.6, wdfy-3, wdr-62, Y43F8C.3, Y54G2A.26, Y64G10A.7, Y73F8A.5, Y97E10AR.1, zag-1, zfh-2, zfp-1, ZK265.7, ZK287.1, zoo-1
